histidine transport
Sus scrofa, Gene Ontology annotations

The directed movement of histidine, 2-amino-3-(1H-imidazol-4-yl)propanoic acid, into, out of or within a cell, or between cells, by means of some agent such as a transporter or pore.

Identifier: GO:0015817
Parent terms: is a basic amino acid transport
Aspect: biological process
Evidence codes: IBA biological aspect of ancestor

Genes annotated directly (2):
- SLC15A4 (solute carrier family 15 member 4): involved in, IBA
- SLC38A3 (solute carrier family 38 member 3): involved in, IBA
